factoractivated
Homo sapiens, Harmonizome dataset GeneRIF Biological Term Annotations

Set type: biological term
Association: gene-biological term associations from literature-supported statements describing functions of genes
Measurement: association by literature curation

Genes (7):
AR, ASAP2, F3, F7, MAP3K7, PDGFRB, PDPK1
